Organism: Bos taurus
Source: Gene Ontology annotations
Aspect: biological process
Evidence codes: IBA biological aspect of ancestor; IEA electronic annotation; ISS sequence or structural similarity

Genes annotated directly (7):
- ORAI3 (ORAI calcium release-activated calcium modulator 3): involved in, IBA; IEA
- MS4A1 (membrane spanning 4-domains A1): involved in, IEA
- ORAI1 (ORAI calcium release-activated calcium modulator 1): involved in, IEA
- SRL (sarcalumenin): involved in, IBA
- ORAI2 (ORAI calcium release-activated calcium modulator 2): involved in, IBA; IEA
- CRACR2A (calcium release activated channel regulator 2A): involved in, IEA
- STIM1 (stromal interaction molecule 1): involved in, ISS; IBA

GO term: store-operated calcium entry
A calcium ion entry mechanism in the plasma membrane activated by the depletion of calcium ion from the internal calcium ion store in the endoplasmic reticulum.
Identifier: GO:0002115
Synonyms: capacitative calcium entry; SOCE; store-operated calcium import
Parent terms: is a calcium ion transport
